GO term: determination of ventral identity
Species: Danio rerio
Database: Gene Ontology annotations
Description: The regionalization process that results in the determination of the identity of part of an organism or organ where those parts are of the type that occur in the ventral region. Identity is considered to be the aggregate of characteristics by which a structure is recognized.
Identifier: GO:0048264
Synonyms: determination of abaxial identity
Parent terms: is a dorsal/ventral pattern formation; part of determination of dorsal/ventral asymmetry
Aspect: biological process
Evidence codes: IBA biological aspect of ancestor; IDA direct assay; IEA electronic annotation; IGI genetic interaction; IMP mutant phenotype

Genes annotated directly (16):
- acvr1l (activin A receptor, type 1 like): acts upstream of or within, IMP PMID:11165484; IDA PMID:11222140; IMP PMID:11222140; IMP PMID:11222141; 4 more
- acvrl1 (activin A receptor like type 1): acts upstream of or within, IDA PMID:12050147
- admp (anti-dorsalizing morphogenic protein): acts upstream of or within, IMP PMID:11748836
- aida (axin interactor, dorsalization associated): acts upstream of or within, IDA PMID:17681137; IMP PMID:17681137 | involved in, IBA
- ankrd6b (ankyrin repeat domain 6b): acts upstream of or within, IMP PMID:12183362
- chrd (chordin): acts upstream of or within, IGI with twsg1b PMID:15525664; IMP PMID:15525664; IMP PMID:20935645
- gdf6a (growth differentiation factor 6a): acts upstream of or within, IDA PMID:11091070; IDA PMID:12601179; IMP PMID:12601179
- ift46 (intraflagellar transport 46 homolog (Chlamydomonas)): acts upstream of or within, IMP PMID:17720815
- max (myc associated factor X): acts upstream of or within, IGI with ZFIN:ZDB-MRPHLNO-110607-1, ZFIN:ZDB-MRPHLNO-140701-1 PMID:24525188; IGI with ZFIN:ZDB-MRPHLNO-110607-1, ZFIN:ZDB-MRPHLNO-140701-1, ZFIN:ZDB-MRPHLNO-140701-4 PMID:24525188; IMP PMID:24525188
- ppp4ca (protein phosphatase 4, catalytic subunit a): acts upstream of or within, IMP PMID:22595677 | involved in, IEA
- ppp4cb (protein phosphatase 4, catalytic subunit b): acts upstream of or within, IMP PMID:22595677 | involved in, IEA
- robo3 (roundabout, axon guidance receptor, homolog 3 (Drosophila)): acts upstream of or within, IMP PMID:16129585
- smad4a (SMAD family member 4a): acts upstream of or within, IGI with ZFIN:ZDB-MRPHLNO-110607-1, ZFIN:ZDB-MRPHLNO-140701-1 PMID:24525188; IGI with ZFIN:ZDB-MRPHLNO-110607-1, ZFIN:ZDB-MRPHLNO-140701-1, ZFIN:ZDB-MRPHLNO-140701-4 PMID:24525188; IMP PMID:24525188
- smad5 (SMAD family member 5): acts upstream of or within, IDA PMID:11222140; IMP PMID:12376102; IMP PMID:12601179; IGI with twsg1b PMID:15525664; 1 more
- tll1 (tolloid-like 1): acts upstream of or within, IMP PMID:10375503; IGI with twsg1b PMID:15525664; IMP PMID:9007231; IMP PMID:9395394
- twsg1b (twisted gastrulation BMP signaling modulator 1b): acts upstream of or within, IGI with bmp2b PMID:15525664; IGI with smad5 PMID:15525664; IGI with ZFIN:ZDB-GENO-001220-1 PMID:15525664; IGI with ZFIN:ZDB-GENO-980202-1488 PMID:15525664; 1 more
